Organism: Mus musculus
Source: Gene Ontology annotations
Aspect: biological process
Evidence codes: IBA biological aspect of ancestor; IDA direct assay; IEA electronic annotation; ISO sequence orthology; ISS sequence or structural similarity; NAS non-traceable author statement

Genes annotated directly (9):
- Ercc3 (excision repair cross-complementing rodent repair deficiency, complementation group 3): involved in, ISS; IEA; ISO
- Hmgb2 (high mobility group box 2): involved in, ISS
- Tdrd3 (tudor domain containing 3): involved in, NAS PMID:23912945
- Top1 (topoisomerase (DNA) I): acts upstream of or within, IDA PMID:16261531; IDA PMID:7842491 | involved in, IEA; IBA; ISO
- Top1mt (DNA topoisomerase 1, mitochondrial): involved in, IEA; IBA
- Top2a (topoisomerase (DNA) II alpha): acts upstream of or within, IDA PMID:1331984; IDA PMID:9224616 | involved in, IEA; ISO
- Top2b (topoisomerase (DNA) II beta): involved in, IEA; ISS; ISO
- Top3a (topoisomerase (DNA) III alpha): involved in, IEA; ISS; IBA; ISO
- Top3b (topoisomerase (DNA) III beta): involved in, NAS PMID:23912945; IEA; IBA

Complexes and other annotated entities (1):
- TDRD3-TOP3B type IA topoisomerase complex: involved in, NAS PMID:23912945

GO term: DNA topological change
The process in which a transformation is induced in the topological structure of a double-stranded DNA helix, resulting in a change in linking number.
Identifier: GO:0006265
Parent terms: is a DNA metabolic process; is a DNA conformation change
